microRNA set: Iqsec2
Species: Mus musculus
Database: miEAA, miRTarBase mature

microRNAs (1):
mmu-miR-324-3p
